Organism: Bos taurus
Source: Gene Ontology annotations
Aspect: molecular function
Evidence codes: IBA biological aspect of ancestor; IEA electronic annotation

Genes annotated directly (2):
- TAF7 (TATA-box binding protein associated factor 7): contributes to, IEA
- HDGFL2 (HDGF like 2): enables, IBA; IEA

Genes annotated directly: enables, IEA (4):
- LRWD1 (leucine rich repeats and WD repeat domain containing 1)
- CHD5 (chromodomain helicase DNA binding protein 5)
- CBX4 (chromobox 4)
- H1-2 (H1.2 linker histone, cluster member)

GO term: histone H3K27me3 reader activity
A histone reader that recognizes a histone H3 trimethylated at lysine 27.
Identifier: GO:0061628
Parent terms: is a histone H3 reader activity
